small molecule metabolic process
Homo sapiens, Harmonizome dataset GO Biological Process Annotations 2015

The chemical reactions and pathways involving small molecules, any low molecular weight, monomeric, non-encoded molecule. (Gene Ontology, GO_0044281)

Link: http://amigo.geneontology.org/amigo/term/GO:0044281
Set type: biological process

Genes (2101):
AAAS AACS AADAT AANAT AARS1 AARS2 AASDH AASDHPPT AASS ABAT ABCA1 ABCB1 ABCB11 ABCB4 ABCB7 ABCC1 ABCC3 ABCC5 ABCC8 ABCD1 ABCD2 ABCD3 ABCD4 ABCG1 ABCG2
ABCG5 ABCG8 ABHD10 ABHD3 ABHD5 ACAA1 ACAA2 ACACA ACACB ACAD11 ACAD8 ACADL ACADM ACADS ACADSB ACADVL ACAT1 ACER1 ACER2 ACER3 ACHE ACLY ACMSD ACO1 ACO2
ACOD1 ACOT1 ACOT11 ACOT12 ACOT2 ACOT4 ACOT7 ACOT8 ACOX1 ACOX2 ACOX3 ACOXL ACP3 ACP5 ACSBG1 ACSBG2 ACSF2 ACSF3 ACSL1 ACSL3 ACSL4 ACSL5 ACSL6 ACSM1 ACSM2A
ACSM2B ACSM3 ACSM4 ACSM5 ACSM6 ACSS1 ACSS2 ACY1 ACY3 ADA ADA2 ADCY1 ADCY10 ADCY2 ADCY3 ADCY4 ADCY5 ADCY6 ADCY7 ADCY8 ADCY9 ADCYAP1 ADH1A ADH1B ADH1C
ADH4 ADH5 ADH6 ADH7 ADHFE1 ADI1 ADIPOQ ADIPOR1 ADIPOR2 ADK ADM ADORA2A ADPGK ADRA2A ADRA2C ADSL ADSS1 ADSS2 AFMID AFP AGL AGMAT AGMO AGPAT1 AGPAT2
AGPAT3 AGPAT4 AGPAT5 AGPS AGRN AGT AGXT AGXT2 AHCY AHCYL1 AHCYL2 AICDA AIMP1 AIMP2 AK1 AK2 AK3 AK5 AK6 AK7 AK8 AK9 AKAP5 AKR1A1 AKR1B1
AKR1B10 AKR1C1 AKR1C2 AKR1C3 AKR1C4 AKR1D1 AKR7A2 AKR7A3 AKT1 ALAD ALAS1 ALAS2 ALB ALDH18A1 ALDH1A1 ALDH1A2 ALDH1A3 ALDH1B1 ALDH1L1 ALDH1L2 ALDH2 ALDH3A2 ALDH3B1 ALDH3B2 ALDH4A1
ALDH5A1 ALDH6A1 ALDH7A1 ALDH8A1 ALDH9A1 ALDOA ALDOB ALDOC ALKBH7 ALOX12 ALOX12B ALOX15 ALOX15B ALOX5 ALOX5AP ALOXE3 AMACR AMD1 AMDHD1 AMDHD2 AMN AMPD1 AMPD2 AMPD3 AMT
AMY2A ANGPT1 ANGPTL3 ANGPTL4 ANKRD1 AOPEP AOX1 APIP APLP2 APOA1 APOA2 APOA5 APOB APOBEC1 APOBEC2 APOBEC3C APOBEC3F APOBEC3G APOBEC3H APOBR APOC1 APOC2 APOC3 APOE APOF
APOL1 APOL2 APP APRT AQP1 ARF1 ARF3 ARG1 ARG2 ARSA ARSB ARSD ARSF ARSG ARSH ARSI ARSJ ARSK ARSL ART4 ARV1 AS3MT ASAH1 ASAH2 ASL
ASMT ASNS ASNSD1 ASPA ASPDH ASPG ASRGL1 ASS1 ATF4 ATG7 ATIC ATP2B2 ATP5F1A ATP5F1B ATP5F1C ATP5F1D ATP5F1E ATP5MC1 ATP5MC2 ATP5MC3 ATP5ME ATP5MF ATP5MG ATP5MGL ATP5PB
ATP5PD ATP5PF ATP5PO ATP6V0A1 ATP6V0A2 ATP6V0A4 ATP6V1A ATP6V1B1 ATP6V1B2 ATP7A ATP8B1 AUH AWAT2 AZIN1 AZIN2 B3GALT6 B3GAT1 B3GAT2 B3GAT3 B3GNT1 B3GNT2 B3GNT3 B3GNT4 B3GNT7 B4GALNT2
B4GALT1 B4GALT2 B4GALT3 B4GALT4 B4GALT5 B4GALT6 B4GALT7 BAAT BAD BBOX1 BCAN BCAT1 BCAT2 BCHE BCKDHA BCKDHB BCKDK BCO1 BCO2 BDH1 BDH2 BGN BHMT BHMT2 BLVRA
BLVRB BMP1 BPGM BPHL BPNT1 BPNT2 BRCA1 BRIP1 BSG BTD C3 CA1 CA12 CA13 CA14 CA2 CA3 CA4 CA5A CA5B CA6 CA7 CA8 CA9 CACNA1A
CACNA1C CACNA1D CACNA1E CACNA1H CACNA2D2 CACNB4 CAD CALCRL CARD11 CARM1 CARMIL1 CARNS1 CARS1 CARS2 CASK CAT CAV1 CBLIF CBR1 CBR3 CBR4 CCN2 CD320 CD36 CD44
CD74 CDA CDIPT CDO1 CDS1 CDS2 CEBPA CELA3A CELA3B CEPT1 CERK CERS1 CERS2 CERS3 CERS4 CERS5 CERS6 CERT1 CETP CFTR CGAS CH25H CHAT CHCHD10 CHD9
CHDH CHKA CHKB CHP1 CHPF CHPF2 CHPT1 CHRM3 CHST1 CHST11 CHST12 CHST13 CHST14 CHST15 CHST2 CHST3 CHST5 CHST6 CHST7 CHST9 CHSY1 CHSY3 CIAO1 CIAO2B CIAO3
CIAPIN1 CKB CKM CKMT2 CLN3 CLN6 CLN8 CLPS CMAS CMPK1 CMPK2 CNBP CNDP2 CNP COASY COMT COQ2 COQ3 COQ4 COQ5 COQ6 COQ7 COQ8A COQ9 COX10
COX15 COX4I1 COX5A COX5B COX6A1 COX6B1 COX6C COX7A2L COX7B COX7C COX8A COXFA4 CPOX CPS1 CPT1A CPT1B CPT1C CPT2 CRABP2 CRAT CREBBP CRLS1 CRMP1 CROT CRTAP
CRYL1 CRYZL1 CS CSAD CSGALNACT1 CSGALNACT2 CSNK1G2 CSPG4 CSPG5 CTH CTNS CTPS1 CTPS2 CTRB2 CTSA CUBN CYB5A CYB5R1 CYB5R2 CYB5R3 CYB5R4 CYC1 CYCS CYP11A1 CYP11B1
CYP11B2 CYP17A1 CYP19A1 CYP1A1 CYP1A2 CYP1B1 CYP21A2 CYP24A1 CYP26A1 CYP26B1 CYP26C1 CYP27A1 CYP27B1 CYP2A13 CYP2A6 CYP2A7 CYP2B6 CYP2C18 CYP2C19 CYP2C8 CYP2C9 CYP2D6 CYP2E1 CYP2F1 CYP2J2
CYP2R1 CYP2S1 CYP2U1 CYP2W1 CYP39A1 CYP3A4 CYP3A43 CYP3A5 CYP3A7 CYP46A1 CYP4A11 CYP4B1 CYP4F11 CYP4F12 CYP4F2 CYP4F22 CYP4F3 CYP4F8 CYP4V2 CYP51A1 CYP7A1 CYP7B1 CYP8B1 CYTL1 D2HGDH
DAGLA DAGLB DALRD3 DAO DARS1 DARS2 DBH DBI DBT DCAKD DCK DCN DCT DCTD DCTPP1 DCXR DDAH1 DDAH2 DDC DDO DECR1 DECR2 DEGS1 DEGS2 DERA
DGAT1 DGAT2 DGUOK DHCR24 DHCR7 DHFR DHFR2 DHODH DHRS3 DHRS4 DHRS9 DHTKD1 DIO1 DIO2 DIO3 DLAT DLD DLG1 DLG2 DLG3 DLG4 DLST DMAC2L DMGDH DNM2
DNMT3A DNMT3B DNPH1 DPAGT1 DPEP1 DPM1 DPM2 DPYD DPYS DPYSL2 DPYSL3 DPYSL4 DPYSL5 DSE DSEL DTD1 DTD2 DTYMK DUT EARS2 EBP EBPL ECH1 ECHDC2 ECHS1
ECI1 EDN1 EDN2 EEF1E1 EGFLAM EGLN1 EGLN2 EGLN3 EHHADH EIF2B1 EIF2B2 EIF2B4 ELOVL1 ELOVL2 ELOVL3 ELOVL4 ELOVL5 ELOVL6 ELOVL7 ENO1 ENO2 ENO3 ENOPH1 ENOSF1 ENPP1
ENPP2 ENPP3 ENPP4 ENPP6 ENPP7 ENTPD1 ENTPD2 ENTPD3 ENTPD4 ENTPD5 ENTPD8 EPHX2 EPRS1 ERCC2 ERG28 ERH ERO1A ERO1B ESD ETFA ETFB ETFDH ETHE1 ETNK1 ETNK2
EXT1 EXT2 EXTL1 EXTL2 EXTL3 FA2H FAAH FABP1 FABP3 FABP4 FABP5 FABP6 FADS1 FADS2 FADS3 FADS6 FAH FAR1 FAR2 FARS2 FARSA FARSB FASN FAXDC2 FBP1
FBP2 FCER1A FDFT1 FDPS FDX1 FDX2 FDXACB1 FDXR FECH FFAR1 FGF2 FGF23 FGL1 FH FHIT FHL2 FIG4 FIGNL1 FLAD1 FMO1 FMO2 FMO3 FMOD FN3K FOLH1
FOLR1 FPGS FSHB FTCD FUT8 FXN G0S2 G6PC1 G6PC2 G6PC3 G6PD GAD1 GAD2 GADL1 GALC GALE GALK1 GALNS GALT GAMT GAPDH GAPDHS GARS1 GART GATB
GATC GATM GBA1 GBA2 GBA3 GBE1 GC GCAT GCDH GCG GCGR GCH1 GCHFR GCK GCKR GCLC GCLM GCSH GDA GDE1 GDPD1 GDPD2 GDPD3 GDPD4 GDPD5
GFPT1 GFPT2 GFUS GGCT GGH GGPS1 GGT1 GGT5 GGT6 GGT7 GGTLC1 GGTLC2 GHR GK GK2 GK5 GLA GLB1 GLCE GLDC GLIPR1 GLO1 GLP1R GLRX GLS
GLS2 GLUD1 GLUD2 GLUL GLYAT GLYR1 GM2A GMDS GMPPA GMPPB GMPR GMPR2 GMPS GNB1 GNB2 GNB3 GNB4 GNE GNG10 GNG11 GNG12 GNG13 GNG2 GNG3 GNG4
GNG5 GNG7 GNG8 GNMT GNPAT GNPNAT1 GNS GOT1 GOT1L1 GOT2 GPAM GPAT2 GPAT3 GPAT4 GPC1 GPC2 GPC3 GPC4 GPC5 GPC6 GPCPD1 GPD1 GPD1L GPD2 GPHN
GPI GPLD1 GPT GPT2 GPX1 GPX4 GRHL1 GRHPR GSR GSS GSTA1 GSTA2 GSTA3 GSTA4 GSTM1 GSTM2 GSTM3 GSTM4 GSTM5 GSTO1 GSTO2 GSTP1 GSTT1 GSTZ1 GUCA2B
GUCY1A1 GUCY1A2 GUCY1B1 GUCY2C GUCY2D GUCY2F GUK1 GUSB GXYLT1 GYG1 GYG2 GYS1 GYS2 H6PD HAAO HACD1 HACD2 HACD3 HACD4 HACL1 HADH HADHA HADHB HAL HAO1
HAO2 HARS1 HARS2 HAS1 HAS3 HBB HDAC3 HDC HDLBP HELZ2 HEXA HEXB HGD HGSNAT HIBADH HIBCH HIF1A HINT1 HK1 HK2 HK3 HKDC1 HLCS HMBS HMGCL
HMGCLL1 HMGCR HMGCS1 HMGCS2 HMMR HMOX1 HMOX2 HNF4A HOGA1 HPD HPDL HPGD HPGDS HPRT1 HPSE HPSE2 HS2ST1 HS3ST1 HS3ST2 HS3ST3A1 HS3ST3B1 HS3ST4 HS3ST5 HS6ST1 HS6ST2
HS6ST3 HSD11B1 HSD17B1 HSD17B10 HSD17B12 HSD17B3 HSD17B4 HSD17B7 HSD17B8 HSD3B1 HSD3B2 HSD3B7 HSP90AA1 HSPG2 HTR2B HTR2C HTT HYAL1 HYAL2 HYAL4 IARS1 IARS2 IDH1 IDH2 IDH3A
IDH3B IDH3G IDI1 IDI2 IDNK IDO1 IDO2 IDS IDUA IGF1 IL1RN IL4 IMPA1 IMPA2 IMPDH1 IMPDH2 INPP1 INPP4A INPP4B INPP5A INPP5B INPP5D INPP5E INPP5J INPP5K
INPPL1 INS INSIG1 INSIG2 IP6K1 IP6K2 IP6K3 IPMK IPPK IQGAP1 ISCU ISYNA1 ITPA ITPK1 ITPKA ITPKB ITPKC ITPR1 ITPR2 ITPR3 IVD IYD KARS1 KCNAB2 KCNB1
KCNC2 KCNG2 KCNJ11 KCNS3 KDM3A KDSR KERA KHK KMO KPNB1 KYAT1 KYAT3 KYNU L2HGDH LARS1 LARS2 LBR LCAT LCLAT1 LCT LDHA LDHB LDHC LDLR LDLRAP1
LEP LEPR LGMN LGSN LHB LIAS LIPC LIPE LIPF LIPT2 LMBRD1 LPCAT1 LPCAT2 LPCAT3 LPCAT4 LPGAT1 LPIN1 LPIN2 LPIN3 LPL LPO LRAT LRP1 LRP2 LRP5
LSS LTA4H LTC4S LUM LYPLA1 LYPLA2 LYRM4 LYVE1 MACROD1 MACROD2 MAGI3 MAMDC2 MAOA MAOB MAPDA MAPK1 MAPK14 MAPKAPK2 MARCKS MARS1 MARS2 MAT1A MAT2A MAT2B MBD4
MBOAT1 MBOAT2 MBOAT7 MBTPS1 MBTPS2 MCAT MCCC1 MCCC2 MCEE MDH1 MDH1B MDH2 ME1 ME2 ME3 MECP2 MECR MED1 MGAM MGAT1 MGLL MGST1 MGST2 MGST3 MIF
MINPP1 MIOX MLX MLXIPL MLYCD MMAA MMAB MMACHC MMADHC MME MMS19 MMUT MOCOS MOCS1 MOCS2 MOCS3 MOGAT1 MOGAT2 MOGAT3 MORC2 MPC1 MPC2 MPG MPI MPO
MPP1 MPP2 MPP3 MPST MRI1 MSH2 MSMO1 MSRA MT-ATP6 MT-ATP8 MT-CO1 MT-CO2 MT-CO3 MT-CYB MT-ND1 MT-ND2 MT-ND3 MT-ND4 MT-ND4L MT-ND5 MT-ND6 MT3 MTAP MTARC1 MTARC2
MTHFD1 MTHFD1L MTHFD2 MTHFD2L MTHFR MTM1 MTMR1 MTMR14 MTMR2 MTMR3 MTMR4 MTMR6 MTMR7 MTO1 MTR MTRR MTTP MUTYH MVD MVK MYO5A NADK NADK2 NADSYN1 NAGK
NAGLU NAGS NAMPT NANP NAPRT NARS1 NARS2 NAT1 NAT2 NAXD NAXE NCAN NCF1 NCOA1 NCOA2 NCOA6 NCOR1 NCOR2 NDNF NDOR1 NDST1 NDST2 NDST3 NDST4 NDUFA1
NDUFA10 NDUFA11 NDUFA12 NDUFA13 NDUFA2 NDUFA3 NDUFA5 NDUFA6 NDUFA7 NDUFA8 NDUFA9 NDUFAB1 NDUFB1 NDUFB10 NDUFB11 NDUFB2 NDUFB3 NDUFB4 NDUFB5 NDUFB6 NDUFB7 NDUFB8 NDUFB9 NDUFC1 NDUFC2
NDUFS1 NDUFS2 NDUFS3 NDUFS4 NDUFS5 NDUFS6 NDUFS7 NDUFS8 NDUFV1 NDUFV2 NDUFV3 NEU1 NEU2 NEU3 NEU4 NFS1 NFYA NFYB NFYC NHLRC1 NIPSNAP2 NIT2 NME1 NME3 NME4
NME5 NME6 NME7 NME8 NME9 NMNAT1 NMNAT2 NMNAT3 NMRK1 NMRK2 NNMT NNT NOS1 NOS2 NOS3 NOSIP NOSTRIN NOX1 NOX4 NOXRED1 NPAS2 NPC1 NPC1L1 NPC2 NPL
NPPA NPPB NPPC NPR1 NPR2 NQO1 NR0B2 NR1H4 NR5A2 NRF1 NSDHL NSF NT5C NT5C1A NT5C2 NT5C3A NT5C3B NT5E NT5M NTHL1 NUBP1 NUBP2 NUDT1 NUDT10 NUDT11
NUDT12 NUDT15 NUDT16 NUDT18 NUDT3 NUDT4 NUDT5 NUDT7 NUDT9 NUP107 NUP133 NUP153 NUP155 NUP160 NUP188 NUP205 NUP210 NUP214 NUP35 NUP37 NUP42 NUP43 NUP50 NUP54 NUP58
NUP62 NUP85 NUP88 NUP93 NUP98 OARD1 OAT OAZ1 OAZ2 OAZ3 OCLN OCRL ODC1 OGA OGDH OGDHL OGG1 OGN OLAH OMD OPLAH OSBPL1A OSBPL5 OSGEP OSGEPL1
OTC OXCT1 OXCT2 OXSM P4HA1 P4HA2 P4HB PADI1 PADI2 PADI3 PADI4 PADI6 PAFAH1B1 PAH PAICS PANK1 PANK2 PANK3 PANK4 PAOX PAPSS1 PAPSS2 PARK7 PARS2 PC
PCBD1 PCCA PCCB PCK1 PCK2 PCSK9 PCTP PCYOX1 PCYOX1L PCYT1A PCYT1B PCYT2 PDE10A PDE11A PDE1A PDE1B PDE2A PDE3A PDE3B PDE4A PDE4B PDE4C PDE4D PDE5A PDE6A
PDE6B PDE7A PDE7B PDE8A PDE8B PDHA1 PDHA2 PDHB PDHX PDK1 PDK2 PDK3 PDK4 PDP1 PDP2 PDPN PDPR PDSS1 PDSS2 PDXK PDZD11 PECR PEMT PEPD PER2
PEX11A PEX13 PEX2 PEX7 PFAS PFKFB1 PFKFB2 PFKFB3 PFKFB4 PFKL PFKM PFKP PGAM1 PGAM2 PGAM4 PGD PGK1 PGK2 PGLS PGM1 PGM2 PGM3 PGS1 PHGDH PHKA1
PHKA2 PHKB PHKG1 PHKG2 PHOSPHO1 PHYH PI4K2A PI4K2B PI4KA PI4KB PIK3C2A PIK3C2B PIK3C2G PIK3C3 PIK3CA PIK3CB PIK3CD PIK3CG PIK3R1 PIK3R2 PIK3R3 PIK3R4 PIK3R5 PIK3R6 PIKFYVE
PIP4K2A PIP4K2B PIP5K1A PIP5K1B PIP5K1C PIPOX PISD PITPNB PKLR PKM PLA2G10 PLA2G12A PLA2G15 PLA2G1B PLA2G2A PLA2G2D PLA2G2E PLA2G2F PLA2G3 PLA2G4A PLA2G4C PLA2G4D PLA2G4E PLA2G4F PLA2G5
PLA2G6 PLAAT3 PLB1 PLBD1 PLCB1 PLCB2 PLCB3 PLCB4 PLCD1 PLCD3 PLCE1 PLCG1 PLCG2 PLCH1 PLCH2 PLCZ1 PLD1 PLD2 PLD3 PLD4 PLD6 PLIN1 PLIN2 PLOD1 PLP1
PLPBP PLPP1 PLPP2 PLPP3 PLTP PMM1 PMM2 PMVK PNKP PNLIP PNLIPRP2 PNMT PNP PNPLA2 PNPLA3 PNPLA6 PNPLA8 PNPO POLD1 POM121 PON1 PON3 POR PPA1 PPA2
PPARA PPARD PPARG PPARGC1A PPARGC1B PPAT PPCDC PPCS PPIP5K1 PPIP5K2 PPM1L PPOX PPP1CA PPP1CB PPP1CC PPP1R3C PPP2R5D PRDX4 PRELP PRG3 PRKAA1 PRKAA2 PRKAB1 PRKAB2 PRKACA
PRKACB PRKACG PRKAG1 PRKAG2 PRKAG3 PRKAR1A PRKAR1B PRKAR2A PRKAR2B PRKCA PRKD1 PRKG2 PRODH PRODH2 PRPS1 PRPS1L1 PRPS2 PRPSAP1 PRPSAP2 PRSS1 PRSS3 PRTFDC1 PRXL2B PSAP PSAT1
PSMA1 PSMA2 PSMA3 PSMA4 PSMA5 PSMA6 PSMA7 PSMA8 PSMB1 PSMB10 PSMB11 PSMB2 PSMB3 PSMB4 PSMB5 PSMB6 PSMB7 PSMB8 PSMB9 PSMC1 PSMC2 PSMC3 PSMC4 PSMC5 PSMC6
PSMD1 PSMD10 PSMD11 PSMD12 PSMD13 PSMD14 PSMD2 PSMD3 PSMD4 PSMD5 PSMD6 PSMD7 PSMD8 PSMD9 PSME1 PSME2 PSME3 PSME4 PSMF1 PSPH PTAFR PTDSS1 PTDSS2 PTEN PTGDR
PTGDS PTGES PTGES2 PTGES3 PTGIS PTGR1 PTGR2 PTGS1 PTGS2 PTH PTHLH PTPMT1 PTS PUDP PXYLP1 PYCR1 PYCR2 PYCR3 PYGB PYGL PYGM QARS QDPR QKI QPRT
QRSL1 QTRT1 QTRT2 RAE1 RAMP2 RAN RANBP2 RAP1A RAPGEF3 RAPGEF4 RARS1 RARS2 RBP1 RBP2 RBP4 RDH10 RDH11 RDH12 RDH5 RDH8 RENBP RETSAT REXO2 RFK RGL1
RGN RHAG RLBP1 RNASEH2B RNPEP RNPEPL1 RORA RP2 RPE RPE65 RPEL1 RPIA RPS27A RRM1 RRM2 RRM2B RTEL1 RXRA SACM1L SAMD8 SAMHD1 SAR1B SARS1 SARS2 SAT1
SC5D SCAP SCARB1 SCARF1 SCD SCD5 SCLY SCP2 SCPEP1 SDC1 SDC2 SDC3 SDC4 SDHA SDHB SDHC SDHD SDR16C5 SDS SDSL SEC23A SEC24A SEC24B SEC24C SEC24D
SEH1L SELENOI SEPHS2 SESN2 SGMS1 SGMS2 SGPL1 SGPP1 SGPP2 SGSH SHMT1 SHMT2 SI SIN3A SIN3B SIRT4 SLC10A1 SLC10A2 SLC16A1 SLC16A3 SLC16A8 SLC16A9 SLC17A1 SLC17A3 SLC19A1
SLC19A2 SLC19A3 SLC1A3 SLC22A1 SLC22A11 SLC22A12 SLC22A2 SLC22A3 SLC22A4 SLC23A1 SLC23A2 SLC25A1 SLC25A10 SLC25A11 SLC25A12 SLC25A13 SLC25A15 SLC25A16 SLC25A17 SLC25A2 SLC25A20 SLC25A21 SLC25A25 SLC25A28 SLC25A32
SLC25A37 SLC25A4 SLC25A5 SLC25A6 SLC26A1 SLC26A2 SLC27A1 SLC27A2 SLC27A3 SLC27A4 SLC27A5 SLC27A6 SLC2A1 SLC2A2 SLC2A3 SLC2A4 SLC2A5 SLC2A9 SLC34A1 SLC35A3 SLC35B2 SLC35B3 SLC35D1 SLC35D2 SLC37A4
SLC3A1 SLC44A1 SLC44A2 SLC44A3 SLC44A4 SLC44A5 SLC46A1 SLC4A1 SLC52A3 SLC5A1 SLC5A5 SLC5A6 SLC6A14 SLC6A6 SLC6A8 SLC7A2 SLC7A4 SLC7A5 SLC7A6 SLC7A7 SLC7A8 SLC9A1 SLCO1A2 SLCO1B1 SLCO1B3
SMARCAD1 SMARCD3 SMOX SMPD1 SMPD2 SMPD3 SMPD4 SMPDL3A SMPDL3B SMS SMUG1 SNAP25 SNCA SNX17 SOAT1 SOAT2 SORD SORL1 SP1 SPHK1 SPHK2 SPOCK2 SPOCK3 SPR SPTLC1
SPTLC2 SPTLC3 SQLE SQOR SRD5A1 SRD5A2 SRD5A3 SREBF1 SREBF2 SRM SRR SSTR4 ST3GAL1 ST3GAL2 ST3GAL3 ST3GAL4 ST3GAL6 ST6GAL1 STAB2 STAR STARD3 STARD5 STAT5A STAT5B STK11
STOML2 STRA6 STS STX1A STXBP1 SUCLA2 SUCLG1 SUCLG2 SULF1 SULF2 SULT1A1 SULT1A2 SULT1B1 SULT1C2 SULT1C4 SULT1E1 SULT2A1 SULT2B1 SULT4A1 SUMF1 SUOX SURF1 SYK SYNJ1 SYNJ2
SYT5 TAAR1 TAFAZZIN TALDO1 TARS1 TARS2 TARS3 TAT TBL1X TBL1XR1 TBPL1 TBXAS1 TCIRG1 TCN1 TCN2 TDG TDO2 TECR TEFM TET2 TGDS TGFB1 TGS1 TH THEM4
THEM5 THNSL1 THNSL2 THTPA TIAM2 TJP2 TK1 TK2 TKFC TKT TKTL1 TLR2 TM7SF2 TMEM86B TMLHE TNFRSF1A TNFRSF21 TNFSF4 TNXB TP53I3 TP53RK TPH1 TPH2 TPI1 TPK1
TPMT TPO TPR TPTE2 TREH TRERF1 TRIB3 TRMT61B TST TTPA TTR TXN TXN2 TXNDC2 TXNDC8 TXNL1 TXNRD1 TYMP TYMS TYR TYRP1 UAP1 UBA52 UBB UBC
UBIAD1 UCK1 UCK2 UCKL1 UCN2 UCP1 UCP2 UCP3 UGCG UGDH UGGT1 UGGT2 UGP2 UGT1A1 UGT1A10 UGT1A3 UGT1A4 UGT1A5 UGT1A6 UGT1A7 UGT1A8 UGT1A9 UGT2A3 UGT2B10 UGT2B11
UGT2B15 UGT2B17 UGT2B28 UGT2B4 UGT2B7 UGT3A1 UGT3A2 UGT8 UMPS UNG UPB1 UPP1 UPP2 UPRT UQCR10 UQCR11 UQCRB UQCRC1 UQCRC2 UQCRFS1 UQCRH UQCRQ URAD UROC1 UROD
UROS UST UXS1 VAC14 VAMP2 VAPA VAPB VARS1 VARS2 VCAN VKORC1 VKORC1L1 VLDLR VNN1 VNN2 VPS9D1 WARS1 WARS2 WASL XBP1 XDH XYLT1 XYLT2 YARS1 YARS2
ZDHHC21
